Organism: Homo sapiens
Source: Enrichr library Orphanet Augmented 2021
Set type: genes associated with a disease
Resource: http://www.orphadata.org/

Genes (101):
- DOCK2 (dedicator of cytokinesis 2)
- CSF2RB (colony stimulating factor 2 receptor subunit beta)
- GIMAP2 (GTPase, IMAP family member 2)
- RIPK3 (receptor interacting serine/threonine kinase 3)
- ICAM3 (intercellular adhesion molecule 3)
- ICAM2 (intercellular adhesion molecule 2)
- ADGRE5 (adhesion G protein-coupled receptor E5)
- MYO1G (myosin IG)
- PSTPIP1 (proline-serine-threonine phosphatase interacting protein 1)
- IL2RG (interleukin 2 receptor subunit gamma)
- MEI1 (meiotic double-stranded break formation protein 1)
- CD244 (CD244 molecule)
- TNFRSF1B (TNF receptor superfamily member 1B)
- RHOG (ras homolog family member G)
- NCF4 (neutrophil cytosolic factor 4)
- B2M (beta-2-microglobulin)
- LAPTM5 (lysosomal protein transmembrane 5)
- PSMB10 (proteasome 20S subunit beta 10)
- HCST (hematopoietic cell signal transducer)
- CD52 (CD52 molecule)
- MFNG (MFNG O-fucosylpeptide 3-beta-N-acetylglucosaminyltransferase)
- APBB1IP (amyloid beta precursor protein binding family B member 1 interacting protein)
- TRPV2 (transient receptor potential cation channel subfamily V member 2)
- SRGN (serglycin)
- NCF1C (neutrophil cytosolic factor 1C (pseudogene))
- SASH3 (SAM and SH3 domain containing 3)
- PIK3CG (phosphatidylinositol-4,5-bisphosphate 3-kinase catalytic subunit gamma)
- MYD88 (MYD88 innate immune signal transduction adaptor)
- EVI2B (ecotropic viral integration site 2B)
- FERMT3 (FERM domain containing kindlin 3)
- CYTH4 (cytohesin 4)
- PIK3CD (phosphatidylinositol-4,5-bisphosphate 3-kinase catalytic subunit delta)
- GPSM3 (G protein signaling modulator 3)
- RASSF5 (Ras association domain family member 5)
- PTPN7 (protein tyrosine phosphatase non-receptor type 7)
- FLI1 (Fli-1 proto-oncogene, ETS transcription factor)
- MOB3A (MOB kinase activator 3A)
- CASP1 (caspase 1)
- LTB (lymphotoxin beta)
- IRF1 (interferon regulatory factor 1)
- ITGB2 (integrin subunit beta 2)
- NRROS (negative regulator of reactive oxygen species)
- TNFRSF14 (TNF receptor superfamily member 14)
- PLEK (pleckstrin)
- CCRL2 (C-C motif chemokine receptor like 2)
- ARHGAP9 (Rho GTPase activating protein 9)
- GPR132 (G protein-coupled receptor 132)
- CTSS (cathepsin S)
- NCF1B (neutrophil cytosolic factor 1B (pseudogene))
- RASAL3 (RAS protein activator like 3)
- ALOX5AP (arachidonate 5-lipoxygenase activating protein)
- WAS (WASP actin nucleation promoting factor)
- PSMB9 (proteasome 20S subunit beta 9)
- CD53 (CD53 molecule)
- S1PR4 (sphingosine-1-phosphate receptor 4)
- SAMSN1 (SAM domain, SH3 domain and nuclear localization signals 1)
- DEF6 (DEF6 guanine nucleotide exchange factor)
- LSP1 (lymphocyte specific protein 1)
- STK10 (serine/threonine kinase 10)
- SLAMF1 (signaling lymphocytic activation molecule family member 1)
- CD48 (CD48 molecule)
- LGALS9 (galectin 9)
- SP110 (SP110 nuclear body protein)
- SELL (selectin L)
- ARHGDIB (Rho GDP dissociation inhibitor beta)
- TRAF3IP3 (TRAF3 interacting protein 3)
- BIN2 (bridging integrator 2)
- ITGB7 (integrin subunit beta 7)
- BCL2A1 (BCL2 related protein A1)
- PTPN22 (protein tyrosine phosphatase non-receptor type 22)
- LPXN (leupaxin)
- CEACAM21 (CEA cell adhesion molecule 21)
- ITGAL (integrin subunit alpha L)
- GMFG (glia maturation factor gamma)
- HCLS1 (hematopoietic cell-specific Lyn substrate 1)
- THEMIS2 (thymocyte selection associated family member 2)
- SELPLG (selectin P ligand)
- CYTIP (cytohesin 1 interacting protein)
- FXYD5 (FXYD domain containing ion transport regulator 5)
- ARHGAP25 (Rho GTPase activating protein 25)
- STX11 (syntaxin 11)
- SP140 (SP140 nuclear body protein)
- RAC2 (Rac family small GTPase 2)
- DOK2 (docking protein 2)
- ARHGAP30 (Rho GTPase activating protein 30)
- FCMR (Fc mu receptor)
- TMC8 (transmembrane channel like 8)
- NKG7 (natural killer cell granule protein 7)
- NMI (N-myc and STAT interactor)
- LCP1 (lymphocyte cytosolic protein 1)
- IKZF1 (IKAROS family zinc finger 1)
- APOBEC3G (apolipoprotein B mRNA editing enzyme catalytic subunit 3G)
- GAB3 (GRB2 associated binding protein 3)
- GNA15 (G protein subunit alpha 15)
- TAGAP (T cell activation RhoGTPase activating protein)
- CST7 (cystatin F)
- TIPE2 (TNF alpha induced protein 8 like 2)
- CARD16 (caspase recruitment domain family member 16)
- PSMB8 (proteasome 20S subunit beta 8)
- CORO1A (coronin 1A)
- ADAM8 (ADAM metallopeptidase domain 8)

Gene set: Neutrophil immunodeficiency syndrome ORPHA:183707
